Organism: Candida dubliniensis CD36
Source: Gene Ontology annotations
Aspect: biological process
Evidence codes: IEA electronic annotation

Genes annotated directly (3):
- CD36_84980 (DNA helicase): acts upstream of or within, IEA
- CD36_07090 (uncharacterized protein): acts upstream of or within, IEA
- SGS1 (ATP-dependent DNA helicase): acts upstream of or within, IEA

Further genes annotated to more specific terms (12):
CD36_40520 CD36_60470 RAD1 MMS21 SMC5 RAD57 MPH1 CD36_54400 MCM6 DLH1 MRE11 RAD51

GO term: recombinational repair
A DNA repair process that involves the exchange, reciprocal or nonreciprocal, of genetic material between the broken DNA molecule and a homologous DNA region.
Identifier: GO:0000725
Parent terms: is a DNA repair; is a DNA recombination
Child terms with annotated genes: double-strand break repair via homologous recombination (12); recombinational interstrand cross-link repair (2)
